RET (ret proto-oncogene)
Homo sapiens, KEA3, GTEx.coexp library

Content: genes co-expressed with the kinase across GTEx samples

Co-expressed genes (300):
JAKMIP3, MAPRE3, KCNH5, PRPH, RFK, RIMKLA, SMIM10L2A, CXXC4, SLC6A2, CTXN3, EPB41L3, MFSD6, VAMP2, MAP7D2, NGB, NPM2, WDR7, ATP6V0A1, PABPC1L2B, LINC01166, ARHGAP36, GPR61, YWHAG, DYNLL2, DLK1,
TPH2, SLC2A13, ATP13A2, MRFAP1, SYT13, KLC1, PNMT, FBXO2, ROGDI, TMEM179, SLC6A3, RTL1, RUFY3, LINC01532, NTRK1, GPI, ACHE, DNAJC12, SOD1, KIF3A, CARTPT, CTXN2, ALK, GRIK1, RAB3B,
LINC01414, CNTNAP5, TCEAL6, KCNG4, NEFM, VSTM5, INSM1, SULT4A1, ANKRD46, SEZ6L2, SNHG33, RAB6B, GPR26, SYNGR3, RHBDD2, ATP8A2, RELL2, GPRASP2, CNTNAP2, LRRN3, CHRNB2, SYT14, PTPRN2, LINC02182, VWA5B2,
EID2, ERC2, INSRR, UBE2V2, PRLHR, RTL8C, EXTL2, DBH, KIAA0408, MAPK10, FAXC, ABCF3, FAM43B, TUBB2A, APBA1, LINC01795, DYNC1I1, TMEM200C, FAM163A, NAPB, ALDH1A1, TUB, TMEM130, CLSTN3, TH,
TUSC3, LRRN2, TLX2, C1orf226, FNDC10, RALYL, SLC29A4, NPY, SLC18A1, NEFH, TMEM255A, ATP1B1, SV2A, NDUFC2, P4HTM, TUBA1A, PIRT, PEG10, DIABLO, LINC01776, CREBL2, CLCN6, PTPRN, VAMP1, ATP6V0E2-AS1,
INA, SYNJ1, PHOX2A, KCNJ6, HDHD2, CDS2, SCG2, HCRTR2, GDAP1, NALF1, UCHL1, CCDC184, RAB3A, PNMA8B, PIN1, TUBB3, TAGLN3, TPBGL, SLC6A11, TRPC7, EPB41L1, SLC7A14, ALAD, ST8SIA1, GALNTL6,
MORN4, PLD3, MLLT11, KNDC1, HTATSF1, HACD3, ABHD10, REEP2, GNAZ, LINC00682, SLC18A2, CALY, SNCG, GLRA3, NXPH1, HSDL1, CHRNA7, CHGB, NECAP1, RFX6, RAB3C, AMIGO1, CHRNB3, SARAF, FBLL1,
HCRTR1, GRIN3A, RIMBP2, CADPS, LRRC55, VAPB, B4GALT6, ACOT7, MCF2, SLC6A17, SIAH3, ELP1, TERF2IP, SMIM18, INSM2, STMN2, AP2M1, LINC01264, GALR1, SMIM10L2B, SNX10, DRGX, SLC10A4, EPHA8, SNU13,
KCNC4, SLC22A17, LIMK1, DNAJC6, KIFAP3, FEV, GLRA1, LINC02623, CASD1, PHOX2B, ATP6V1A, ZSCAN1, UNC79, PHYHIPL, SEZ6L, CPEB1, MSI2, COX7A2L, RNFT2, ZAR1, KCNN2, NAP1L5, ATP6V0E2, AMPH, FXYD6,
PEBP1, GNPTG, SCAMP5, ZFR2, SYT17, LUZP2, FAM222A, ADGRA1, BSCL2, PRDX2, SLC4A8, MAP9, ABHD14A, FAM219A, SPHK2, HARS1, NKIRAS1, MIR1224, CHD5, SCG5, DNER, HMGCLL1, ATCAY, NDRG4, CNTN1,
ATP6V1B2, ELAVL2, SLC38A11, TAFA3, BEX5, CLEC2L, CHGA, ATP1A3, CHRNA3, ELAVL4, MEG9, TMEM35A, MAP6, PITHD1, SYP, ANKRD34C, CDIP1, GNG3, ECE2, TMIE, MANEAL, CDK5R2, PODXL2, LHFPL4, BEX3,
NPBWR2, SCOC, SMIM17, CYP26C1, MOAP1, KLHDC10, LINC01574, PTS, MAP1LC3A, NSF, LINC00205, PNMA8A, ISCU, KLHL1, TCEAL7, NACAD, B4GAT1, CAMK2N2, KIF21A, FN3K, INPP5F, BEX1, CYB561, NSG1, VWC2L
